GO term: delta1-piperideine-2-carboxylate reductase activity
Species: Bos taurus
Database: Gene Ontology annotations
Description: Catalysis of the reaction: NADP+ + L-pipecolate = NADPH + delta1-piperideine-2-carboxylate.
Identifier: GO:0047125
Synonyms: D1-piperideine-2-carboxylate reductase activity; delta 1-piperideine-2-carboxylate reductase activity
Parent terms: is a oxidoreductase activity, acting on the CH-NH group of donors, NAD or NADP as acceptor
Aspect: molecular function
Evidence codes: EXP inferred from experiment; IEA electronic annotation; ISS sequence or structural similarity

Genes annotated directly (1):
- CRYM (crystallin mu): enables, EXP PMID:3191146; IEA; ISS
